# ZNF821 (zinc finger protein 821)

Organism: Homo sapiens
Source: ChEA3 tissue library, breast
Content: genes co-expressed with the factor in samples of this tissue

Co-expressed genes (300):
ZSCAN16 UBE2V1P1 MRPL27 PSMD4 KIAA0513 PAF1 DRC4 RAB17 ESS2 LLGL2 ZNF768 MRPL53P1 PARP16 BOLA1 SMARCD2 OXLD1 COX6B1P5 RP5-1041C10.3 RP11-474L11.5 FAR2P3 FNDC8 RP11-324J13.3 CCDC136 TRIM51G RAMACL
MAZ GTF2F2P2 AC003045.1 RP11-149F8.3 TRIM51DP RPS26P34 RP11-403N16.5 PAXX DBNDD1 TMBIM7P DENND2D BCL2 HMGB1P25 BCRP7 COG4 RPS15AP32 CRAMP1 TRAPPC6A ZNF92P2 TRGC2 EEF1A2 NDUFB4P2 ELL IL21R CYB561
HLA-DRB7 RNF10 TTLL13 NMRK1 STARD10 RP11-119H12.3 ATP7A RPS26P47 FOXA1 TARBP2 SRP54-AS1 AC007279.2 ZNF687 RNF208 HNRNPCL1 RPS10P20 RP11-296P7.4 RP11-288G3.3 SURF1 IST1 UCK1 AGGF1P3 PTPA RNF31 AP1M2
RP11-296E7.1 CHMP1A ADH7 ABHD11 ATP5MGP2 TMEM205 ARHGAP10 RP11-271C24.3 MCRS1 NUDT16L1 CBFA2T3 DNPEP ZNF467 MKS1 TSEN54 MOAP1 IGLVVI-22-1 ROGDI SERPINI2 ZBTB42 GRHL2 SERTAD3 SYNE4 GOLT1A SLC29A2
DYNC2I2 RP3-417G15.1 UNK NELFCD FLYWCH2 PPP4C CTD-2313J17.3 RP1-59B16.1 YBX1P3 FBP1 MYG1 RP11-307L3.2 TDH BRAF AC009065.1 ZNF746 SPATA20 VCPKMT HAGHL ICA1 AUH ZNF48 CTD-3233P19.8 RHBDD2 SLC25A1
KIF22 TRAV6 TRGV5 TMEM9 CH507-9B2.3 NINJ1 TERF2IP MACROD1 FRAT2 CCDC22 DHX38 NPIPB9 MYL12AP1 PPP4R3B RBM4 CTD-2501B8.1 DHPS TMEM141 SH3GL1P3 RPS15P5 IGHV1OR15-3 FAM120AOS PRMT6 SETDB1 STRA13
RAB40C BAMBI VPS9D1 TOP6BL LSM14B ZDHHC12 GRTP1 ZNF34 SPATA2L WBP1 THEM6 RPS4XP9 KAT8 MARK2 HS1BP3 HLA-DPB2 TCEA2 LRRC37A16P LGALS9DP CHRNG AKT1 FAM193B RP11-168J18.6 GNAS RNF139
APH1A RPS20P33 TJP3 COPE RBBP8NL TAF11 FBXW4 MRPL28 MRPL41 TMEM178B RPL23AP35 WASHC2EP MYL12B DAOA BRF1 GAPDHP39 BRAFP1 ZER1 RPS24P6 ZNF205 METTL26 CTC-340A15.1 HNRNPCP8 DENND4B RPS10P5
EPCAM GGA3 ESRP2 LRRC73 FTLP2 ZNF433 ZSCAN21 CTD-2561J22.2 NIPSNAP1 LRCH4 HDHD3 RAMAC SLC75A1 GFER CLDN3 THOC7 ZFPL1 C17orf58 HES4 NT5C RP11-849F2.10 TCF25 MRPS34 RPL32P29 NXNL2
TM7SF2 IDH2 EFNA3 DUTP6 NOL3 FBRS ABCB6 WDR25 ATP5MC2 RP11-65N13.6 NPEPL1 RP11-330L19.1 SDHAF1 SPDEF KREMEN2 MREG CBX8 RABEP2 DGCR6L POMT1 MPG RP11-313P13.4 PTOV1 LAMTOR4 AC009362.2
ST20 PSMC5 ISOC2 G6PD PSMD6 RP11-25H11.1 C14orf93 MRPL9 SLC6A16 ULK1 GRAMD4P7 TRPT1 FTLP14 RNF223 ADRA2C DDAH2 TBX2 SLC25A10 DCAKD YBX1P6 KRT18 FAM174B MIR1199 RAB1B RP11-10F11.2
CBX4 SULT2B1 RPL31P52 DDX41 ZNF410 HIPK1 ZNF316 RAB15 MMP17 PRPF6 PPP1CA GNB2 PRSS29P TIMM29 HCN2 VTI1B PPP2R2C RAB25 NME3 CXXC5 DNASE1L2 HMG20B PYM1 ARHGEF16 PAFAH1B3
